# phosphatidylserine catabolic process

Organism: Aspergillus nidulans FGSC A4
Source: Gene Ontology annotations
Aspect: biological process
Evidence codes: IBA biological aspect of ancestor

The chemical reactions and pathways resulting in the breakdown of phosphatidylserines, any of a class of glycerophospholipids in which the phosphatidyl group is esterified to the hydroxyl group of L-serine.

Genes annotated directly (1):
- atg15 (triglyceride lipase ATG15): involved in, IBA

Identifier: GO:0006660
Synonyms: phosphatidylserine breakdown; phosphatidylserine catabolism; phosphatidylserine degradation
Parent terms: is a phosphatidylserine metabolic process; is a modified amino acid catabolic process; is a glycerophospholipid catabolic process
